microRNA set: negative regulation of endoplasmic reticulum stress-induced intrinsic apoptotic signaling pathway
Species: Homo sapiens
Database: miEAA, miRPathDB GO Biological process mature

microRNAs (5):
- hsa-let-7c-5p
- hsa-miR-184
- hsa-miR-34a-5p
- hsa-miR-448
- hsa-miR-4804-5p
